Curated Gene Ontology annotations of one organism
Evidence codes: EXP inferred from experiment; ISS sequence or structural similarity

D-type glycerophospholipase activity (molecular function, GO:0004630)
- PLD1 (Phospholipase D alpha 1): enables, ISS

protein storage vacuole (cellular component, GO:0000326)
- cardA (Procardosin-A): located in, EXP PMID:10497243; located in, EXP PMID:9362566; located in, EXP PMID:18767217
- P85138 (Cardosin-G): located in, ISS
- P85136 (Cardosin-E): located in, ISS
- P85139 (Cardosin-H): located in, ISS
- P85137 (Cardosin-F): located in, ISS
- cardB (Procardosin-B): located in, ISS

Organism: Cynara cardunculus
